SRC (SRC proto-oncogene, non-receptor tyrosine kinase) (part 3 of 3)
Homo sapiens, GTRD 20.06

Method: at least one ChIP-seq meta-cluster of the factor in the promoter, -1000 to +100 bp from the transcription start site

Bound genes, continued:
PDIA5, PDK2, PDLIM1, PDLIM2, PDLIM7, PDPK1, PDRG1, PDS5A, PDS5B, PDSS1, PDSS2, PDXDC1, PDXK, PDZD11, PDZD4, PDZD7, PDZD9, PDZK1, PDZPH1P, PEDS1, PEDS1-UBE2V1, PEF1, PELI1, PEMT, PEPD,
PER1, PER2, PERP, PES1, PET100, PEX1, PEX10, PEX11G, PEX12, PEX13, PEX16, PEX26, PEX3, PEX39, PEX6, PFAS, PFDN4, PFDN6, PFKFB3, PFKM, PFN1, PFN4, PGAM1, PGAM5, PGAP2,
PGAP3, PGAP4, PGBD2, PGBD3P2, PGBD4, PGGT1B, PGK1, PGLYRP2, PGM2L1, PGM5P2, PGP, PGS1, PHACTR1, PHACTR4, PHAX, PHB1, PHB2, PHC2, PHF1, PHF12, PHF13, PHF14, PHF19, PHF20L1, PHF21A,
PHF23, PHF3, PHF5A, PHF7, PHIP, PHKA2, PHKB, PHKG2, PHLDA1, PHLDB1, PHLDB2, PHOSPHO2, PHRF1, PHTF1, PHYH, PI4KA, PI4KB, PIAS1, PIAS3, PICALM, PICART1, PIDD1, PIERCE2, PIF1, PIGC,
PIGG, PIGL, PIGM, PIGQ, PIGS, PIGT, PIGU, PIGW, PIH1D1, PIH1D2, PIK3CB, PIK3CD, PIK3CD-AS2, PIK3R2, PIKFYVE, PIM1, PIM3, PIMREG, PIN4, PIP4K2B, PIP4P1, PIP4P2, PIP5KL1, PIPOX, PIRAT1,
PITPNA, PITPNA-AS1, PITPNC1, PITPNM1, PITPNM2, PITPNM3, PITX1-AS1, PIWIL4, PJA2, PKD1, PKD1-AS1, PKD1L2, PKD1P6, PKD2, PKM, PKNOX1, PKP3, PKP4, PKP4-AS1, PLA2G4D, PLA2G4E-AS1, PLA2G6, PLAA, PLAAT3, PLAC9,
PLAT, PLAU, PLAUR, PLCD3, PLCG1, PLD2, PLD3, PLD6, PLEC, PLEKHA1, PLEKHA3, PLEKHA4, PLEKHA8, PLEKHG2, PLEKHG3, PLEKHG4, PLEKHG4B, PLEKHH1, PLEKHH3, PLEKHJ1, PLEKHM1, PLEKHM1P1, PLEKHM3, PLEKHO1, PLK3,
PLK4, PLLP, PLOD2, PLRG1, PLS1, PLS3, PLSCR1, PLXDC1, PLXNA2, PLXNA4, PLXNB1, PMAIP1, PMEPA1, PML, PMP22, PMS2, PMS2P3, PMS2P4, PMVK, PNISR, PNKD, PNKP, PNN, PNO1, PNP,
PNPLA4, PNPLA6, PNPLA8, PNPO, PNRC1, PNRC2, POC1A, POC5, POGLUT1, POGLUT2, POGZ, POLA2, POLB, POLD1, POLD3, POLD4, POLDIP2, POLDIP3, POLE, POLE2, POLE3, POLE4, POLG, POLG-DT, POLG2,
POLH, POLK, POLL, POLM, POLR1A, POLR1B, POLR1C, POLR1E, POLR1G, POLR2B, POLR2C, POLR2E, POLR2G, POLR2H, POLR2I, POLR2J4, POLR2K, POLR2M, POLR3A, POLR3B, POLR3C, POLR3D, POLR3E, POLR3F, POLR3G,
POLRMT, POM121, POM121C, POMK, POMP, POMT2, POP4, POP5, POR, POT1, POU3F2, PPA1, PPAN, PPAN-P2RY11, PPARA, PPARD, PPAT, PPCDC, PPDPF, PPEF1, PPFIA3, PPFIBP2, PPIB, PPIC, PPID,
PPIE, PPIG, PPIH, PPIL2, PPIL3, PPIL4, PPIL6, PPIP5K2, PPM1A, PPM1D, PPM1G, PPM1J, PPM1L, PPM1M, PPME1, PPOX, PPP1CA, PPP1CB, PPP1CC, PPP1R11, PPP1R12B, PPP1R12C, PPP1R13L, PPP1R14B, PPP1R14B-AS1,
PPP1R16A, PPP1R26-AS1, PPP1R35, PPP1R37, PPP1R3E, PPP1R42, PPP1R7, PPP1R8, PPP2CA, PPP2R1A, PPP2R3C, PPP2R5B, PPP2R5E, PPP3CB, PPP3CB-AS1, PPP3R1, PPP4C, PPP4R3A, PPP4R3B, PPP4R3B-DT, PPP5D1P, PPP6C, PPP6R1, PPP6R3, PPRC1,
PPT2, PPT2-EGFL8, PRADC1, PRCC, PRCD, PRCP, PRDM10, PRDM10-DT, PRDM4, PRDM5, PRDX1, PRDX5, PRDX6, PREB, PRECSIT, PREPL, PRH1, PRH1-PRR4, PRIM1, PRIM2, PRKAB1, PRKAB1-AS1, PRKAB2, PRKACA, PRKAG1,
PRKAG2, PRKCE, PRKCH, PRKCI, PRKCSH, PRKD3, PRKD3-DT, PRKDC, PRKG2-AS1, PRKRIP1, PRM3, PRMT1, PRMT2, PRMT3, PRMT7, PRMT9, PRNP, PRNT, PRO1804, PROB1, PROP1, PRORP, PRORSD1P, PROSER2-AS1, PROSER3,
PRP4K, PRPF18, PRPF19, PRPF3, PRPF31, PRPF38A, PRPF39-DT, PRPF4, PRPF40B, PRPF6, PRPF8, PRPSAP1, PRPSAP2, PRR11, PRR14, PRR3, PRR4, PRR7, PRRC2A, PRRG2, PRRT1, PRSS27, PRUNE1, PRXL2B, PSCA,
PSD3, PSEN1, PSG4, PSG6, PSMA1, PSMA2, PSMA3, PSMA3-AS1, PSMA6, PSMA7, PSMB1, PSMB3, PSMB4, PSMB5, PSMB6, PSMB7, PSMB8, PSMB9, PSMC2, PSMC3, PSMC3IP, PSMC4, PSMC5, PSMD1, PSMD10,
PSMD11, PSMD12, PSMD13, PSMD14, PSMD14-DT, PSMD2, PSMD3, PSMD4, PSMD5, PSMD7, PSMD7-DT, PSMD8, PSMD9, PSME3, PSMF1, PSMG2, PSMG3, PSMG3-AS1, PSRC1, PSTK, PTAFR, PTAR1, PTBP1, PTBP2, PTBP3,
PTCD1, PTCD2, PTCD3, PTCH1, PTDSS2, PTEN, PTGER1, PTGER4, PTGES2, PTGES2-DT, PTGES3L, PTGES3L-AARSD1, PTGR1, PTK2, PTK2B, PTK6, PTK7, PTMA, PTP4A2, PTPA, PTPN1, PTPN11, PTPN14, PTPN18, PTPN21,
PTPN22, PTPN23, PTPN23-DT, PTPN4, PTPRA, PTPRE, PTPRH, PTPRM, PTPRS, PTRH1, PTRH2, PTRHD1, PTS, PUF60, PUM2, PUM3, PURA, PURB, PUS10, PUS3, PUS7L, PVT1, PWP1, PXDN, PXK,
PXMP2, PXN, PXN-AS1, PXT1, PXYLP1, PYCR2, PYGB, PYGO2, PYROXD1, PYROXD2, PYURF, QNG1, QRSL1, QSER1, QTMAN, QTRT1, QTRT2, R3HCC1L, R3HDM1, RAB10, RAB11A, RAB11B, RAB11B-AS1, RAB11FIP2, RAB11FIP5,
RAB13, RAB18, RAB1A, RAB1B, RAB29, RAB2B, RAB30, RAB30-DT, RAB31, RAB35, RAB37, RAB39A, RAB3IL1, RAB3IP, RAB3IP-DT, RAB40C, RAB43, RAB4B, RAB5A, RAB5C, RAB5IF, RAB6A, RAB7A, RAB8B, RABAC1,
RABEP2, RABEPK, RABGEF1, RABGGTB, RABL2A, RAC1, RACGAP1, RACK1, RAD1, RAD18, RAD21, RAD23A, RAD51, RAD51-AS1, RAD51AP1, RAD51B, RAD51C, RAD51D, RAD9A, RAET1E, RAG1, RAI1, RALBP1, RALGAPB, RALGDS,
RALY, RAMAC, RANBP1, RANBP10, RANBP2, RANBP9, RANGAP1, RAP1B, RAP2B, RAPGEF3, RAPGEF4, RAPGEFL1, RAPH1, RARA, RARB, RARS1, RARS2, RASA1, RASD1, RASGRF1, RASSF4, RAVER1, RB1, RB1-DT, RBBP4,
RBBP5, RBBP6, RBBP9, RBCK1, RBIS, RBKS, RBL1, RBL2, RBM14, RBM14-RBM4, RBM17, RBM18, RBM19, RBM22, RBM25, RBM28, RBM3, RBM39, RBM41, RBM42, RBM48, RBM4B, RBM5, RBM6, RBM7,
RBM8A, RBMS1, RBMS3, RBMS3-AS3, RBPJ, RBSN, RC3H2, RCAN1, RCBTB1, RCBTB2, RCCD1, RCE1, RCOR1, RCOR3, RDH10, RDH14, RDUR, RDX, RECQL, RECQL5, REEP2, REEP5, RELA, RELL1, RELT,
RENBP, REPS1, RER1, RERE, RESF1, RETREG2, RETSAT, REV1, REV3L, REXO1, REXO2, REXO4, REXO5, RFC2, RFC4, RFC5, RFFL, RFNG, RFWD3, RFX1, RFX2, RFX5, RFXANK, RGL2, RGMB,
RGMB-AS1, RGP1, RGS10, RGS19, RGS20, RGS5, RGS9, RHBDD1, RHBDD2, RHBDD3, RHBDF2, RHEB, RHOB, RHOBTB3, RHOC, RHOF, RHOJ, RHOT2, RHPN2, RIC8A, RIC8B, RIF1, RIGI, RILP, RILPL1,
RIMKLB, RIMOC1, RIN1, RIOK1, RIOK2, RIOK3, RIOX1, RIPK4, RIT1, RLF, RLIG1, RLIM, RMDN2, RMDN3, RMND1, RMND5B, RMP24, RMP64, RMRP, RN7SK, RN7SKP11, RN7SKP114, RN7SKP175, RN7SKP192, RN7SKP193,
RN7SL2, RN7SL3, RN7SL326P, RN7SL346P, RN7SL382P, RN7SL418P, RN7SL444P, RN7SL521P, RN7SL525P, RN7SL570P, RN7SL635P, RN7SL672P, RN7SL736P, RN7SL784P, RN7SL832P, RNA5S12, RNA5SP124, RNA5SP158, RNA5SP160, RNA5SP174, RNA5SP241, RNA5SP283, RNA5SP320, RNA5SP40, RNA5SP531,
RNASE11, RNASE4, RNASEH1, RNASEH1-DT, RNASEH2A, RNASEH2B, RNASEH2C, RNASEK, RNASEK-C17orf49, RNASEL, RND3, RNF10, RNF113A, RNF115, RNF121, RNF123, RNF14, RNF141, RNF145, RNF166, RNF167, RNF168, RNF169, RNF181, RNF185,
RNF187, RNF19A, RNF2, RNF20, RNF212, RNF213-AS1, RNF216, RNF216P1, RNF217, RNF24, RNF25, RNF38, RNF41, RNF6, RNF7, RNFT1, RNFT1-DT, RNFT2, RNH1, RNPEP, RNU1-38P, RNU1-8P, RNU11, RNU12, RNU2-2,
RNU4-1, RNU4-2, RNU4ATAC, RNU5A-1, RNU5A-8P, RNU5B-1, RNU5D-1, RNU5E-1, RNU5E-4P, RNU6-1, RNU6-1106P, RNU6-117P, RNU6-1227P, RNU6-2, RNU6-293P, RNU6-301P, RNU6-316P, RNU6-369P, RNU6-411P, RNU6-821P, RNU6-826P, RNU6-9, RNU6-906P, RNU6-92P, RNU6-951P,
RNU6ATAC, RNU6ATAC32P, RNU7-105P, RNU7-195P, RNU7-27P, RNVU1-14, RNVU1-15, RNVU1-19, RNVU1-21, RNVU1-28, RNVU1-3, RNVU1-4, RNVU1-6, RNY1, RO60, ROBO3, ROCK2, ROM1, ROMO1, ROR1-AS1, RPA1, RPA2, RPAP1, RPE, RPF1,
RPF2, RPGRIP1L, RPH3AL, RPIA, RPL10, RPL10A, RPL11, RPL12, RPL13, RPL13P5, RPL15, RPL17P30, RPL18, RPL18A, RPL21P18, RPL22, RPL23, RPL23A, RPL23AP7, RPL23AP79, RPL24, RPL26, RPL26L1, RPL26L1-AS1, RPL27,
RPL27A, RPL29, RPL3, RPL31, RPL32, RPL32P3, RPL34, RPL34-DT, RPL34P22, RPL35, RPL35A, RPL36, RPL36A, RPL36A-HNRNPH2, RPL36AL, RPL37, RPL38, RPL4, RPL5, RPL6, RPL7, RPL7AP12, RPL7L1, RPL7P30, RPL8,
RPL9, RPLP0, RPLP0P2, RPLP2, RPN1, RPP14, RPP30, RPP38, RPP40, RPPH1, RPRD1B, RPRD2, RPS11, RPS12, RPS13, RPS14, RPS15, RPS17, RPS18, RPS19, RPS19BP1, RPS2, RPS20, RPS21, RPS21-DT,
RPS23, RPS24, RPS25, RPS26, RPS27, RPS27A, RPS27L, RPS29, RPS2P37, RPS2P46, RPS3, RPS3A, RPS4XP16, RPS5, RPS6KA2, RPS6KA4, RPS6KB1, RPS6KB2, RPS6KC1, RPS6KL1, RPS7, RPS9, RPSAP31, RPUSD2, RPUSD4,
RRAGA, RRAS, RRAS2, RRBP1, RRM1, RRM2B, RRN3, RRP12, RRP15, RRP1B, RRP36, RRP7A, RRP8, RRP9, RRS1, RRS1-DT, RSBN1, RSF1, RSL1D1, RSL24D1, RSPH3, RSRC2, RSRP1, RSU1, RTEL1,
RTEL1-TNFRSF6B, RTF2, RTKN, RTN4IP1, RTRAF, RTTN, RUBCN, RUBCNL, RUFY2, RUMY1, RUMY2, RUNDC1, RUNX3, RUSC1, RUSC1-AS1, RUSC2, RUSF1, RUSF1-DT, RUVBL1, RUVBL2, RWDD1, RWDD2B, RXFP4, RXRB, RXYLT1,
RYK, S100A1, S100A10, S100A11, S100A13, S100A2, S100A3, S100A4, S100PBP, SAC3D1, SACK1E, SACK1G, SACM1L, SAFB, SAMD10, SAMD11, SAMD13, SAMD4A, SAMD4B, SAMD8, SAMM50, SAP30, SAP30-DT, SAP30BP, SAP30L,
SAP30L-AS1, SAR1A, SAR1B, SART1, SART3, SAT2, SAV1, SAXO1, SAXO2, SAXO4, SAXO5, SAYSD1, SBDS, SBDSP1, SBNO1, SBNO1-AS1, SBNO2, SCAANT1, SCAF1, SCAF11, SCAF8, SCAMP1, SCAMP1-AS1, SCAMP3, SCAMP4,
SCAP, SCARB1, SCARNA13, SCARNA16, SCARNA2, SCAT1, SCAT8, SCG5, SCN5A, SCNN1A, SCO1, SCOC, SCP2, SCRIB, SCRN2, SCRN3, SCYL1, SCYL3, SDAD1, SDC1, SDCBP2-AS1, SDCCAG8, SDE2, SDHAF1, SDHAF2,
SDHAF3, SDHAP1, SDHD, SDR39U1, SEC11A, SEC13, SEC14L1, SEC14L2, SEC1P, SEC22B, SEC23A, SEC23B, SEC23IP, SEC24A, SEC24B, SEC24C, SEC31A, SEC31B, SEC61A1, SEC61B, SEC63, SECISBP2, SEL1L, SELENOH, SELENOI,
SELENOK, SELENOOLP, SELPLG, SEMA3B, SEMA4C, SENP1, SENP5, SENP7, SEPTIN1, SEPTIN4-AS1, SEPTIN6, SEPTIN7, SEPTIN7-DT, SEPTIN7P1, SEPTIN7P2, SEPTIN9, SERBP1, SERF2, SERHL2, SERINC2, SERINC3, SERINC4, SERINC5, SERP1, SERPINA1,
SERPINB6, SERPINE1, SERPINH1, SERTAD2, SERTAD3, SERTAD3-AS1, SESN1, SESN2, SETD1A, SETD2, SETD5, SETDB1, SETDB2, SETMAR, SETX, SEZ6L2, SF3A1, SF3A2, SF3A3, SF3B1, SF3B2, SF3B5, SF3B6, SFMBT1, SFR1,
SFSWAP, SFT2D1, SFT2D3, SFTA1P, SFXN2, SFXN5, SGF29, SGK3, SGMS1, SGMS2, SGO1, SGO2, SGPL1, SGPP1, SGSM2, SGSM3, SGTA, SH2B1, SH2B3, SH2D2A, SH2D5, SH2D6, SH3BGR, SH3BP2, SH3BP4,
SH3BP5L, SH3GL1, SH3GLB1, SH3PXD2A-AS1, SH3RF2, SH3TC1, SH3TC2-DT, SHARPIN, SHBG, SHC1, SHF, SHISA5, SHKBP1, SHLD1, SHLD2, SHLD3, SHMT1, SHMT2, SHOC2, SHPK, SHPRH, SHQ1, SHROOM2, SHTN1, SIAE,
SIAH2, SIGIRR, SIGLEC15, SIK2, SIKE1, SIL1, SIN3B, SIPA1, SIPA1L1, SIPA1L3, SIRAL1, SIRAL2, SIRT1, SIRT2, SIRT3, SIRT4, SIRT6, SIRT7, SIVA1, SKA1, SKA2, SKI, SKIC2, SKIC3, SKIC8,
SKP1, SKP2, SLBP, SLC10A3, SLC12A2, SLC12A2-DT, SLC12A5, SLC12A6, SLC12A8, SLC16A5, SLC17A9, SLC19A2, SLC1A5, SLC20A1, SLC20A2, SLC22A15, SLC22A16, SLC22A3, SLC22A4, SLC24A1, SLC25A11, SLC25A12, SLC25A15, SLC25A16, SLC25A17,
SLC25A19, SLC25A25, SLC25A28, SLC25A3, SLC25A32, SLC25A36, SLC25A37, SLC25A39, SLC25A40, SLC25A42, SLC25A44, SLC25A45, SLC25A46, SLC25A53, SLC26A6, SLC27A1, SLC27A5, SLC29A1, SLC2A4, SLC30A1, SLC30A6, SLC30A6-DT, SLC31A2, SLC33A1, SLC33A2,
SLC35A1, SLC35A3, SLC35A4, SLC35A5, SLC35B1, SLC35B2, SLC35B4, SLC35E1, SLC35E2B, SLC35F2, SLC35F5, SLC35F6, SLC35G2, SLC35H1, SLC36A1, SLC37A2, SLC37A4, SLC38A2, SLC38A2-AS1, SLC38A4-AS1, SLC38A6, SLC38A7, SLC38A9, SLC39A1, SLC39A10,
SLC39A11, SLC39A12-AS1, SLC39A13, SLC39A13-AS1, SLC39A3, SLC39A7, SLC39A9, SLC3A2, SLC43A3, SLC44A1, SLC45A4, SLC47A1, SLC48A1, SLC49A3, SLC4A1AP, SLC4A2, SLC4A5, SLC4A7, SLC50A1, SLC52A2, SLC5A6, SLC60A2, SLC60A2-DT, SLC68A1, SLC6A6,
SLC7A5, SLC7A6, SLC7A6OS, SLC7A7, SLC8B1, SLC9A1, SLC9A6, SLC9A8, SLC9B1, SLCO4A1, SLEAR, SLF1, SLF2, SLIRP, SLMAP, SLX4IP, SLX9, SMAD1, SMAD2, SMAD3, SMAD6, SMAD7, SMAP1, SMARCA2, SMARCA4,
SMARCA5, SMARCAL1, SMARCC2, SMARCD1, SMARCD2, SMARCE1, SMC2, SMC3, SMC4, SMC5, SMC6, SMCR8, SMG1, SMG1P3, SMG5, SMG6, SMG7, SMG7-AS1, SMG8, SMIM10L1, SMIM13, SMIM19, SMIM2-AS1, SMIM20, SMIM26,
SMIM29-AS1, SMIM5, SMIM7, SMNDC1, SMPD2, SMPD3, SMPD4, SMPD4BP, SMU1, SMUG1, SMURF2, SMYD3, SMYD4, SMYD5, SNAI1, SNAI2, SNAP23, SNAP29, SNAP47, SNAPC3, SNAPC4, SNAPC5, SNAPIN, SNF8, SNHG10,
SNHG11, SNHG12, SNHG15, SNHG16, SNHG17, SNHG19, SNHG20, SNHG21, SNHG29, SNHG31, SNHG5, SNHG7, SNHG8, SNIP1, SNORA13, SNORA16A, SNORA21, SNORA24, SNORA26, SNORA48, SNORA57, SNORA73A, SNORA78, SNORA84, SNORD101,
SNORD118, SNORD12C, SNORD13, SNORD15A, SNORD42B, SNORD43, SNORD45C, SNORD49A, SNORD50B, SNORD54, SNORD60, SNORD84, SNORD92, SNORD95, SNRNP200, SNRNP27, SNRNP35, SNRPA, SNRPA1, SNRPB, SNRPB2, SNRPC, SNRPD1, SNRPD3, SNRPE,
SNRPF, SNRPF-DT, SNRPG, SNTB2, SNTG2, SNW1, SNX1, SNX12, SNX13, SNX14, SNX15, SNX16, SNX17, SNX18, SNX19, SNX2, SNX24, SNX27, SNX29, SNX3, SNX8, SOAT1, SOCS2, SOCS3, SOCS4,
SOD1P3, SOD2, SORBS1, SORBS3, SOS1, SOX6, SOX9-AS1, SP1, SP110, SP140L, SP2, SP3, SP4, SP7, SPA17, SPAG1, SPAG16, SPAG4, SPAG7, SPAG8, SPAG9, SPAST, SPATA13, SPATA17, SPATA2,
SPATA20, SPATA31G1, SPATC1L, SPATS2, SPC25, SPCS1, SPCS2, SPDL1, SPDYC, SPECC1, SPECC1-DT, SPECC1L, SPECC1L-ADORA2A, SPEF1, SPESP1, SPHK1, SPHK2, SPICE1, SPIN4, SPINT3, SPIRE2, SPMIP4, SPNS1, SPNS2, SPOCD1,
SPOCK2, SPOP, SPPL2A, SPRED2, SPRING1, SPRY2, SPRY4, SPRYD4, SPRYD7, SPSB3, SPTBN4, SPTLC1, SPTLC2, SRA1, SRBD1, SRCAP, SRCAP-AS1, SRD5A1, SRD5A3, SREBF1, SREBF2, SREK1, SREK1IP1, SRF, SRFBP1,
SRGAP2, SRGAP2C, SRGAP3, SRM, SRP14, SRP14-DT, SRP19, SRP54, SRP68, SRP9, SRPRA, SRRM1, SRRM2-AS1, SRRM5, SRSF1, SRSF10, SRSF11, SRSF2, SRSF4, SRSF5, SRSF7, SRXN1, SS18L1, SSBP1, SSBP2,
SSH1, SSNA1, SSPOP, SSR1, SSR1P2, SSR2, SSR3, SSRP1, SSU72, SSU72-AS1, ST13, ST3GAL1, ST3GAL2, ST3GAL3, STAB1, STAG1, STAG1-DT, STAM, STAM-DT, STAM2, STAMBP, STAP2, STARD10, STARD3, STAT1,
STAT3, STAT6, STAU1, STAU2, STEAP3, STEEP1, STIL, STIM2, STIM2-AS1, STING1, STIP1, STK10, STK11IP, STK17A, STK25, STK3, STK32C, STK35, STK36, STK4, STK4-DT, STK40, STMN1, STMN3, STMP1,
STOM, STOML2, STPG1, STPG2, STRADB, STRIP1, STRN, STRN4, STT3B, STUB1, STX10, STX16, STX16-NPEPL1, STX18, STX18-AS1, STX1A, STX2, STX3, STX4, STX5-DT, STX8, STXBP1, STXBP5, STYXL1, SUB1,
SUCLA2, SUCLA2-AS1, SUCLG1, SUCLG2-DT, SUDS3, SUGCT, SUGP1, SUGT1, SUGT1-DT, SUGT1P3, SULT2B1, SULT6B1, SUMO1, SUMO2, SUPT16H, SUPT3H, SUPT4H1, SUPT7L, SUPV3L1, SUSD1, SVIL, SWT1, SYDE1, SYF2, SYMPK,
SYNCRIP, SYNE2, SYNE3-AS1, SYNJ2, SYNJ2BP, SYNJ2BP-COX16, SYNRG, SYT12, SYT7, SYT8, SYTL2, SYVN1, SZRD1, SZT2, TAB2, TAB3, TACC1, TACC3, TACO1, TADA3, TAF11, TAF12, TAF13, TAF15, TAF1B,
TAF1C, TAF5, TAF6, TAF6L, TAF8, TAFA2, TAGAP-AS1, TAGLN2, TAMM41, TANAR, TANK, TAOK2, TAOK3, TAP1, TARBP2, TARDBP, TARS1, TARS2, TARS3, TAS1R1, TASOR, TATDN2, TATDN3, TAX1BP1, TBC1D10B,
TBC1D13, TBC1D17, TBC1D19, TBC1D22A, TBC1D22B, TBC1D23, TBC1D31, TBC1D5, TBC1D8, TBC1D8-AS1, TBC1D8B, TBCB, TBCCD1, TBCD, TBCK, TBK1, TBKBP1, TBL1X, TBL3, TBP, TBPL1, TBX6, TCEA1, TCEA2, TCEAL9,
TCEANC2, TCERG1, TCF12, TCF3, TCF7, TCIRG1, TCOF1, TCP1, TCP11L1, TCTN3, TDP1, TDP2, TDRD12, TDRD3, TDRD7, TDRKH, TDRKH-AS1, TEAD4, TECPR1, TECPR2, TEDC1, TEFM, TEN1, TEN1-CDK3, TENM3,
TENM4, TENM4-AS1, TENT2, TENT4A, TEP1, TEPSIN, TERF2, TERT, TESK2, TET2, TEX10, TEX14, TEX22, TEX41, TFAM, TFAP2A, TFAP2C, TFB1M, TFB2M, TFCP2, TFEB, TFF1, TFF2, TFG, TFIP11,
TFIP11-DT, TFPT, TFRC, TGDS, TGFA, TGFB1, TGFB1I1, TGFBI, TGFBR2, TGFBR3, TGIF1, TGIF2, TGILR, TGM2, TGS1, TH, THADA, THAP1, THAP10, THAP11, THAP4, THBD, THBS3, THBS3-AS1, THBS4,
THEM4, THEM5, THEM6, THG1L, THOC1, THOC2, THOC5, THOC6, THRAP3, THRB, THSD4, THTPA, THUMPD1, THUMPD3, THUMPD3-AS1, THYN1, TIA1, TIAL1, TIGD1, TIGD4, TIGD6, TIGD7, TIMCC, TIMM10, TIMM10B,
TIMM13, TIMM21, TIMM22, TIMM23, TIMM23B, TIMM29, TIMM44, TIMM50, TIMM8B, TIMM9, TIMMDC1, TINF2, TIPARP, TIPE1, TIPIN, TIPRL, TJP1, TJP3, TK1, TK2, TKT, TLCD3B, TLE2, TLE6, TLK2,
TLL2, TLN1, TLN2-AS2, TLR1, TLR6, TM2D1, TM4SF1, TM6SF2, TM7SF2, TM9SF1, TM9SF3, TM9SF4, TMA16, TMA7, TMBIM1, TMBIM4, TMBIM6, TMC6, TMC7, TMCO1, TMED1, TMED10, TMED2, TMED5, TMED7,
TMED7-TICAM2, TMED8, TMEM101, TMEM102, TMEM105, TMEM109, TMEM11, TMEM11-DT, TMEM115, TMEM116, TMEM120A, TMEM120B, TMEM127, TMEM128, TMEM129, TMEM131L, TMEM132A, TMEM134, TMEM138, TMEM14A, TMEM14B, TMEM14B-DT, TMEM14C, TMEM150A, TMEM160,
TMEM161B, TMEM161B-DT, TMEM170A, TMEM179B, TMEM183A, TMEM186, TMEM187, TMEM198, TMEM198B, TMEM201, TMEM203, TMEM204, TMEM208, TMEM209, TMEM214, TMEM216, TMEM217, TMEM218, TMEM219, TMEM222, TMEM230, TMEM232, TMEM234, TMEM240, TMEM242,
TMEM243, TMEM245, TMEM248, TMEM256, TMEM258, TMEM259, TMEM260, TMEM272, TMEM30A-DT, TMEM33, TMEM38A, TMEM39A, TMEM41A, TMEM41B, TMEM43, TMEM44, TMEM50B, TMEM51-AS2, TMEM53, TMEM59, TMEM68, TMEM69, TMEM70, TMEM74, TMEM79,
TMEM91, TMEM94, TMEM9B, TMF1, TMOD3, TMPO-AS1, TMPOP2, TMPPE, TMPRSS3, TMSB10, TMTC2, TMTC3, TMTC4, TMX1, TMX3, TMX4, TNFAIP1, TNFAIP3, TNFRSF1A, TNIP1, TNIP2, TNK2, TNKS2, TNKS2-DT, TNNC1,
TNPO1, TNPO2, TNPO3, TNRC6A, TNRC6B, TNRC6C, TNRC6C-AS1, TNS1, TNS3, TOB2, TOGARAM1, TOLLIP, TOLLIP-DT, TOM1L2, TOMM20, TOMM22, TOMM40L, TOMM5, TOMM6, TOP1MT, TOP2A, TOP2B, TOP3A, TOP3B, TOPORS,
TOR1A, TOR1AIP1, TOR1AIP2, TOR1B, TOR2A, TOR4A, TOX2, TOX4, TP53, TP53I11, TP53I3, TP53TG5, TPBG, TPD52L2, TPGS1, TPI1P2, TPM3, TPM4, TPMT, TPP1, TPR, TPRA1, TPRG1, TPRKB, TPSP2,
TPST1, TPST2, TPT1, TPX2, TRA2B, TRABD, TRAC, TRAF3IP2, TRAF3IP2-AS1, TRAF6, TRAF7, TRAK2, TRAPPC1, TRAPPC12, TRAPPC13, TRAPPC14, TRAPPC2B, TRAPPC2L, TRAPPC3, TRAPPC4, TRAPPC6A, TRAPPC6B, TRAPPC9, TRAV8-3, TRBV11-3,
TRBV13, TRBV30, TRBV7-2, TRBV7-3, TRBV8-1, TRCR1, TRDMT1, TREX2, TRIAP1, TRIB1, TRIB2, TRIB3, TRIM13, TRIM16, TRIM16L, TRIM2, TRIM23, TRIM28, TRIM3, TRIM33, TRIM35, TRIM37, TRIM39, TRIM4, TRIM40,
TRIM41, TRIM44, TRIM47, TRIM52, TRIM65, TRIM9, TRIOBP, TRIP13, TRIP4, TRIP6, TRIR, TRMO, TRMT1, TRMT10A, TRMT10B, TRMT10C, TRMT112, TRMT1L, TRMT2A, TRMT44, TRMT5, TRMT6, TRMT61A, TRMT61B, TRMU,
TRNAU1AP, TRPC1, TRPC4AP, TRPV2, TRUB1, TRUB2, TSACC, TSC1, TSC2, TSC22D1, TSC22D3, TSC22D4, TSEN15, TSEN54, TSFM, TSG101, TSGA10, TSKU, TSKU-AS1, TSLIG1, TSLIG3B, TSLIG3C, TSN, TSNAX, TSNAX-DISC1,
TSNAX-DT, TSNAXIP1, TSPAN1, TSPAN10, TSPAN12, TSPAN19, TSPAN4, TSR1, TSR2, TSSC4, TSSK3, TSSK6, TSTD3, TTC1, TTC13, TTC14, TTC14-DT, TTC16, TTC17, TTC19, TTC23, TTC27, TTC31, TTC32, TTC33,
TTC38, TTC4, TTC41P, TTC5, TTC8, TTI1, TTI2, TTL, TTLL12, TTLL4, TTLL5, TTPAL, TTYH2, TUBA1A, TUBA1B, TUBA1C, TUBB4B, TUBD1, TUBGCP3, TUBGCP5, TUFM, TUT1, TUT7, TVP23B, TVP23C,
TVP23C-CDRT4, TWNK, TXLNA, TXN2, TXNDC15, TXNDC16, TXNDC17, TXNDC5, TXNDC9, TXNL4B, TXNRD1, TXNRD2, TYK2, TYMS, TYSND1, TYW5, U2AF2, U2SURP, U2SURP-AS1, UACA, UBA1, UBA2, UBA5, UBA52, UBA6,
UBA6-DT, UBAC1, UBALD1, UBALD2, UBAP2, UBAP2L, UBASH3B, UBB, UBC, UBE2A, UBE2B, UBE2C, UBE2D1, UBE2D3, UBE2E3, UBE2F, UBE2F-SCLY, UBE2G1, UBE2G2, UBE2H, UBE2I, UBE2J2, UBE2L3, UBE2L6, UBE2N,
UBE2Q1, UBE2S, UBE2T, UBE2V1, UBE2V1P4, UBE2W, UBE2Z, UBE3B, UBE3C, UBE4A, UBFD1, UBIAD1, UBL5, UBOX5, UBP1, UBQLN2, UBQLN4, UBR1, UBR2, UBR4, UBR7, UBTD1, UBTF, UBXN1, UBXN2A,
UBXN4, UBXN6, UBXN8, UCHL5, UCK1, UCKL1, UCN2, UCP2, UEVLD, UFC1, UFD1, UFSP2, UGGT1, UGGT2, UGP2, UGT2A3, UIMC1, ULBP2, ULBP3, ULK4, UMPS, UNC13D, UNC45A, UNC50, UNC93B1,
UNK, UNKL, UPF1, UPF2, UPF3B, UPP2, UPRT, UQCC1, UQCC3, UQCC4, UQCC5, UQCC6, UQCR10, UQCRC2, UQCRFS1-DT, UQCRH, UQCRQ, URB1, URM1, UROD, USE1, USF1, USF2, USHBP1, USP1,
USP10, USP15, USP16, USP19, USP2, USP2-AS1, USP20, USP24, USP25, USP3, USP30, USP31, USP32, USP33, USP34, USP34-DT, USP35, USP36, USP37, USP38, USP38-DT, USP39, USP40, USP42, USP43,
USP44, USP47, USP48, USP49, USP53, USP54, USPL1, UST, UTP11, UTP15, UTP18, UTP23, UTP25, UTP3, UTRN, VAMP1, VAMP7, VAMP8, VAPA, VARS1, VARS2, VASN, VASP, Vault-3, VBP1,
VCF1, VCL, VCPIP1, VCPKMT, VDAC2, VDAC3, VEGFB, VEPH1, VEZF1, VEZT, VHL, VIM, VIM-AS1, VIPAS39, VIRMA, VIRMA-DT, VKORC1, VLDLR-AS1, VMA12, VMA22, VMAC, VMP1, VPS11, VPS13B, VPS13B-DT,
VPS16, VPS25, VPS26A, VPS26C, VPS28, VPS33A, VPS35L, VPS36, VPS37C, VPS41, VPS45, VPS4A, VPS4B, VPS50, VPS51, VPS52, VPS53, VPS72, VPS8, VPS9D1, VPS9D1-AS1, VRK1, VRK3, VRTN, VSIG10,
VTA1, VTI1A, VTI1B, VTRNA1-1, VTRNA1-2, VTRNA1-3, VTRNA2-1, VWA8, VWA8-AS1, VXN, WAPL, WAPL-DT, WARS1, WASF1, WASF2, WASHC2C, WASHC2FP, WASHC3, WASHC4, WBP1, WBP11, WBP2, WBP4, WDCP, WDFY1,
WDFY2, WDHD1, WDPCP, WDR1, WDR11, WDR11-DT, WDR24, WDR25, WDR26, WDR27, WDR3, WDR31, WDR35, WDR35-DT, WDR36, WDR37, WDR4, WDR41, WDR43, WDR44, WDR45B, WDR46, WDR53, WDR54, WDR55,
WDR59, WDR5B, WDR5B-DT, WDR70, WDR74, WDR81, WDR82, WDR83, WDR83OS, WDR87, WDR89, WDR90, WDTC1, WEE2-AS1, WHR1, WIPI2, WIZ, WNK1, WNK3, WNK4, WNT1, WNT10B, WNT16, WRAP53, WRAP73,
WRNIP1, WSB2, WTAP, WWC1, WWC2, WWC2-AS2, WWC3, WWOX, WWTR1, XAB2, XDH, XNDC1N, XPC, XPNPEP1, XPNPEP3, XPO5, XPO6, XPOT, XRCC2, XRCC5, XRN1, XRRA1, XXYLT1, XXYLT1-AS1, YAE1,
YAE1-DT, YAP1, YAP1-DT, YARS1, YBEY, YIPF2, YIPF3, YIPF4, YJU2, YJU2B, YKT6, YME1L1, YPEL3, YPEL3-DT, YPEL5, YRDC, YTHDC2, YTHDF2, YWHAB, YWHAE, YWHAG, YWHAQ, YY1, YY1AP1, Y_RNA,
Z93241.1, Z95114.4, Z97198.1, Z98752.4, Z99774.1, Z99943.1, ZACN, ZAR1L, ZBED11, ZBED3, ZBED3-AS1, ZBED4, ZBED5, ZBED5-AS1, ZBTB10, ZBTB11, ZBTB11-AS1, ZBTB14, ZBTB17, ZBTB18, ZBTB20, ZBTB22, ZBTB26, ZBTB3, ZBTB33,
ZBTB35, ZBTB37, ZBTB38, ZBTB4, ZBTB40, ZBTB43, ZBTB45, ZBTB46, ZBTB5, ZBTB6, ZBTB7A, ZBTB9, ZC2HC1C, ZC3H10, ZC3H12A, ZC3H12C, ZC3H13, ZC3H3, ZC3H6, ZC3HC1, ZC4H2, ZCCHC10, ZCCHC2, ZCCHC24, ZCCHC4,
ZCCHC8, ZCCHC9, ZCWPW1, ZCWPW2, ZDHHC13, ZDHHC14, ZDHHC16, ZDHHC18, ZDHHC19, ZDHHC4, ZDHHC5, ZDHHC6, ZDHHC7, ZER1, ZFAND3, ZFAND3-DT, ZFAND4, ZFAS1, ZFAT, ZFHX2, ZFP1, ZFP14, ZFP36L1, ZFP37, ZFP41,
ZFP62, ZFP82, ZFP90, ZFP91, ZFPL1, ZFR, ZFYVE1, ZFYVE16, ZFYVE19, ZFYVE26, ZFYVE28, ZFYVE9, ZGPAT, ZHX1, ZHX1-C8orf76, ZHX3, ZIC2, ZKSCAN1, ZKSCAN3, ZKSCAN5, ZKSCAN8, ZMAT1, ZMAT2, ZMAT3, ZMAT5,
ZMIZ1, ZMIZ1-AS1, ZMIZ2, ZMPSTE24, ZMYM3, ZMYM4, ZMYND19, ZMYND8, ZNF101, ZNF106, ZNF112, ZNF114, ZNF12, ZNF133, ZNF134, ZNF136, ZNF140, ZNF142, ZNF143, ZNF143-AS1, ZNF146, ZNF155, ZNF16, ZNF160, ZNF165,
ZNF169, ZNF17, ZNF175, ZNF18, ZNF180, ZNF181, ZNF184, ZNF185, ZNF189, ZNF195, ZNF2, ZNF20, ZNF202, ZNF205, ZNF211, ZNF212, ZNF213-AS1, ZNF217, ZNF219, ZNF221, ZNF223, ZNF224, ZNF225, ZNF225-AS1, ZNF226,
ZNF227, ZNF23, ZNF230, ZNF230-DT, ZNF234, ZNF235, ZNF239, ZNF25, ZNF25-DT, ZNF250, ZNF251, ZNF252P, ZNF252P-AS1, ZNF263, ZNF264, ZNF268, ZNF271P, ZNF276, ZNF276-AS1, ZNF277, ZNF280D, ZNF282, ZNF284, ZNF286A, ZNF286B,
ZNF292, ZNF3, ZNF30, ZNF300, ZNF304, ZNF317, ZNF324, ZNF324B, ZNF326, ZNF331, ZNF333, ZNF335, ZNF337, ZNF337-AS1, ZNF33B, ZNF34, ZNF341-AS1, ZNF343, ZNF345, ZNF35, ZNF350, ZNF354A, ZNF358, ZNF37BP, ZNF383,
ZNF384, ZNF385A, ZNF394, ZNF398, ZNF408, ZNF41, ZNF410, ZNF416, ZNF417, ZNF419, ZNF420, ZNF425, ZNF432, ZNF433-AS1, ZNF436, ZNF436-AS1, ZNF438, ZNF443, ZNF444, ZNF446, ZNF45, ZNF451, ZNF460, ZNF460-AS1, ZNF473,
ZNF474, ZNF475, ZNF48, ZNF484, ZNF485, ZNF487, ZNF490, ZNF497, ZNF500, ZNF507, ZNF512, ZNF514, ZNF517, ZNF524, ZNF527, ZNF529, ZNF529-AS1, ZNF530, ZNF540, ZNF543, ZNF546, ZNF547, ZNF548, ZNF549, ZNF552,
ZNF554, ZNF555, ZNF557, ZNF558, ZNF561, ZNF561-AS1, ZNF564, ZNF565, ZNF566, ZNF567, ZNF568, ZNF569, ZNF56P, ZNF57, ZNF570, ZNF571, ZNF572, ZNF573, ZNF574, ZNF576, ZNF579, ZNF580, ZNF581, ZNF584, ZNF585A,
ZNF585B, ZNF586, ZNF587B, ZNF593, ZNF598, ZNF605, ZNF606, ZNF606-AS1, ZNF609, ZNF614, ZNF615, ZNF616, ZNF621, ZNF622, ZNF623, ZNF624, ZNF627, ZNF628, ZNF629, ZNF638, ZNF644, ZNF646, ZNF653, ZNF654, ZNF664,
ZNF668, ZNF672, ZNF675, ZNF684, ZNF687, ZNF688, ZNF689, ZNF69, ZNF696, ZNF697, ZNF7, ZNF71, ZNF721, ZNF74, ZNF740, ZNF749, ZNF75A, ZNF76, ZNF764, ZNF767P, ZNF768, ZNF77, ZNF770, ZNF771, ZNF772,
ZNF774, ZNF775, ZNF776, ZNF778, ZNF778-DT, ZNF785, ZNF787, ZNF790, ZNF791, ZNF8, ZNF8-DT, ZNF8-ERVK3-1, ZNF805, ZNF821, ZNF823, ZNF829, ZNF83, ZNF839, ZNF84-DT, ZNF841, ZNF843, ZNF850, ZNF850-DT, ZNF852, ZNF860,
ZNF862, ZNF875, ZNF892, ZNF91, ZNFX1, ZNHIT2, ZNRD2, ZNRF1, ZNRF3-AS1, ZPR1, ZRANB2, ZRANB2-DT, ZRANB3, ZSCAN10, ZSCAN12, ZSCAN16-AS1, ZSCAN2, ZSCAN20, ZSCAN22, ZSCAN25, ZSCAN30, ZSCAN5A, ZSCAN5A-AS1, ZSCAN9, ZSWIM1,
ZSWIM3, ZSWIM5, ZSWIM7, ZSWIM9, ZUP1, ZW10, ZWILCH, ZWINT, ZYG11A, ZZEF1, ZZZ3
